Lymphocyte IgE receptor (CD23)
Therapeutic Target Database, clinical trial target

Gene: FCER2
Synonyms: Low affinity immunoglobulin epsilon Fc receptor soluble form; Low affinity immunoglobulin epsilon Fc receptor; Immunoglobulin Ebinding factor; FcepsilonRII; FCER2; Ctype lectin domain family 4 member J; CD23; BLAST2
Class: Immunoglobulin
Function: Low-affinity receptor for immunoglobulin E (IgE) and CR2/CD21. Has essential roles in the regulation of IgE production and in the differentiation of B-cells (it is a B-cell-specific antigen).

Drugs by highest clinical status
Phase 2: Lumiliximab
